Phenotype: resistance to chemicals: decreased (nitrogen mustard)
Species: Saccharomyces cerevisiae S288C
Database: Saccharomyces Genome Database phenotype annotations
Parent terms: is a resistance to chemicals: decreased

Genes whose perturbation gives this phenotype (3):
- KIN3 (serine/threonine protein kinase KIN3): null, classical genetics PMID:21577056
- PRP19 (E3 ubiquitin-protein ligase PRP19): unspecified, classical genetics PMID:2671705
- PSO2 (DNA cross-link repair protein PSO2): null, classical genetics PMID:22912599
